microRNA set: CTC-459F4.1
Species: Homo sapiens
Database: miEAA, NPInter mature

microRNAs (1):
- hsa-miR-106a-3p
